aminophospholipid transport
Canis lupus familiaris, Gene Ontology annotations

The directed movement of aminophospholipids into, out of or within a cell, or between cells, by means of some agent such as a transporter or pore. Aminophospholipids contain phosphoric acid as a mono- or diester and an amino (NH2) group.

Identifier: GO:0015917
Parent terms: is a phospholipid transport; is a nitrogen compound transport
Child terms with annotated genes: aminophospholipid translocation (4)
Aspect: biological process
Evidence codes: IEA electronic annotation

Genes annotated directly (3):
- ATP8B1 (ATPase phospholipid transporting 8B1): involved in, IEA
- CDC50B (cell division cycle 50 P4-ATPase accessory subunit B): involved in, IEA
- SCARB2 (scavenger receptor class B member 2): involved in, IEA

Further genes annotated to more specific terms (2):
ATP11A ATP8A1
